JAK1-IN-13
Homo sapiens, Probes & Drugs

Targets (7):
- TYK2 (tyrosine kinase 2): biochemical pActivity 7.23
- STAT5A (signal transducer and activator of transcription 5A): cellular pActivity 7.4
- STAT1 (signal transducer and activator of transcription 1): cellular pActivity 7.15
- JAK3 (Janus kinase 3): biochemical pActivity 8.03
- JAK1 (Janus kinase 1): biochemical pActivity 10.36
- STAT3 (signal transducer and activator of transcription 3): cellular pActivity 7.05
- JAK2 (Janus kinase 2): biochemical pActivity 7.78
